Set: Congenital dyserythropoietic anemia type I ORPHA:98869
Species: Homo sapiens
Database: Enrichr library Orphanet Augmented 2021
Set type: genes associated with a disease
Resource: http://www.orphadata.org/

Genes (102):
- AARS2 (alanyl-tRNA synthetase 2, mitochondrial)
- ABCC10 (ATP binding cassette subfamily C member 10)
- AC093838
- ACIN1 (apoptotic chromatin condensation inducer 1)
- ANAPC2 (anaphase promoting complex subunit 2)
- ANKRD52 (ankyrin repeat domain 52)
- ARFGAP1 (ARF GTPase activating protein 1)
- ATAD3B (ATPase family AAA domain containing 3B)
- ATP13A1 (ATPase 13A1)
- BRF1 (BRF1 general transcription factor IIIB subunit)
- BRPF1 (bromodomain and PHD finger containing 1)
- CABIN1 (calcineurin binding protein 1)
- CAD (carbamoyl-phosphate synthetase 2, aspartate transcarbamylase, and dihydroorotase)
- CAPN10 (calpain 10)
- CCAR2 (cell cycle and apoptosis regulator 2)
- CCHCR1 (coiled-coil alpha-helical rod protein 1)
- CDAN1 (codanin 1)
- CDIN1 (CDAN1 interacting nuclease 1)
- CEP131 (centrosomal protein 131)
- CHTF18 (chromosome transmission fidelity factor 18)
- CICP14 (capicua transcriptional repressor pseudogene 14)
- CLASRP (CLK4 associating serine/arginine rich protein)
- CLK2 (CDC like kinase 2)
- CMTR1 (cap methyltransferase 1)
- CNNM3 (cyclin and CBS domain divalent metal cation transport mediator 3)
- CNTROB (centrobin, centriole duplication and spindle assembly protein)
- CPSF1 (cleavage and polyadenylation specific factor 1)
- CRAMP1 (cramped chromatin regulator 1)
- DCAF15 (DDB1 and CUL4 associated factor 15)
- DDX12P (DEAD/H-box helicase 12, pseudogene)
- DDX39B (DExD-box helicase 39B)
- DGCR8 (DGCR8 microprocessor complex subunit)
- DHX37 (DEAH-box helicase 37)
- DPH7 (diphthamide biosynthesis 7)
- DUSP8P5 (dual specificity phosphatase 8 pseudogene 5)
- E4F1 (E4F transcription factor 1)
- EDC4 (enhancer of mRNA decapping 4)
- EHMT2 (euchromatic histone lysine methyltransferase 2)
- FAAP100 (FA core complex associated protein 100)
- FBF1 (Fas binding factor 1)
- GCN1 (GCN1 activator of EIF2AK4)
- GIGYF1 (GRB10 interacting GYF protein 1)
- HNRNPL (heterogeneous nuclear ribonucleoprotein L)
- IGHMBP2 (immunoglobulin mu DNA binding protein 2)
- ILF3 (interleukin enhancer binding factor 3)
- INPP5E (inositol polyphosphate-5-phosphatase E)
- INTS1 (integrator complex subunit 1)
- KLHL17 (kelch like family member 17)
- KMT2B (lysine methyltransferase 2B)
- KMT5C (lysine methyltransferase 5C)
- LDB1 (LIM domain binding 1)
- LEMD2 (LEM domain nuclear envelope protein 2)
- LZTR1 (leucine zipper like post translational regulator 1)
- MAMDC4 (MAM domain containing 4)
- MCM3AP (minichromosome maintenance complex component 3 associated protein)
- MOGS (mannosyl-oligosaccharide glucosidase)
- MSTO2P (misato family member 2, pseudogene)
- NDOR1 (NADPH dependent diflavin oxidoreductase 1)
- NEURL4 (neuralized E3 ubiquitin protein ligase 4)
- NFRKB (nuclear factor related to kappaB binding protein)
- NPHP4 (nephrocystin 4)
- NUP188 (nucleoporin 188)
- PCNX3 (pecanex 3)
- PHRF1 (PHD and ring finger domains 1)
- PKD1P1 (polycystin 1, transient receptor potential channel interacting pseudogene 1)
- PKD1P6 (polycystin 1, transient receptor potential channel interacting pseudogene 6)
- POLE (DNA polymerase epsilon, catalytic subunit)
- POLG (DNA polymerase gamma, catalytic subunit)
- POLRMT (RNA polymerase mitochondrial)
- PPIL2 (peptidylprolyl isomerase like 2)
- PRMT7 (protein arginine methyltransferase 7)
- PRRC2A (proline rich coiled-coil 2A)
- RECQL4 (RecQ like helicase 4)
- RPAP1 (RNA polymerase II associated protein 1)
- RTEL1 (regulator of telomere elongation helicase 1)
- SBF1 (SET binding factor 1)
- SCRIB (scribble planar cell polarity protein)
- SETD1A (SET domain containing 1A, histone lysine methyltransferase)
- SKIC2 (SKI2 subunit of superkiller complex)
- SMG5 (SMG5 nonsense mediated mRNA decay factor)
- SMPD4 (sphingomyelin phosphodiesterase 4)
- SNAPC4 (small nuclear RNA activating complex polypeptide 4)
- SNRNP200 (small nuclear ribonucleoprotein U5 subunit 200)
- SNRNP70 (small nuclear ribonucleoprotein U1 subunit 70)
- SRRT (serrate, RNA effector molecule)
- SUGP2 (SURP and G-patch domain containing 2)
- SYMPK (symplekin scaffold protein)
- TAF1C (TATA-box binding protein associated factor, RNA polymerase I subunit C)
- TELO2 (telomere maintenance 2)
- TOP3B (DNA topoisomerase III beta)
- TUBGCP6 (tubulin gamma complex component 6)
- UBTF (upstream binding transcription factor)
- USP19 (ubiquitin specific peptidase 19)
- VARS2 (valyl-tRNA synthetase 2, mitochondrial)
- WDR6 (WD repeat domain 6)
- XRCC3 (X-ray repair cross complementing 3)
- ZBTB40 (zinc finger and BTB domain containing 40)
- ZNF142 (zinc finger protein 142)
- ZNF324B (zinc finger protein 324B)
- ZNF598 (zinc finger protein 598, E3 ubiquitin ligase)
- ZNF692 (zinc finger protein 692)
- ZNF783 (zinc finger protein 783)
